receptor signaling pathway via STAT
Homo sapiens, Harmonizome dataset GO Biological Process Annotations 2023

Link: http://amigo.geneontology.org/amigo/term/GO_0097696
Set type: biological process
Association: gene-biological process associations from curated gene annotations
Measurement: association by literature curation

Genes (32):
CCL2 CCR2 CLCF1 CSF2 CSF2RA CSF2RB CTR9 GH1 GHR IFNAR1 IFNAR2 IFNB1 IFNG IL31RA JAK1 JAK2 JAK3 MYO1C PIAS1 PKD1 PKD2 SOCS6 STAMBP STAT1 STAT2
STAT3 STAT4 STAT5A STAT5B STAT6 THPO TYK2
